Organism: Mus musculus
Source: Mouse Genome Informatics, Mammalian Phenotype annotations of single-gene genotypes

Genes whose perturbation gives this phenotype (12):
- Abcb11 (ATP-binding cassette, sub-family B member 11): Abcb11<tm1b(EUCOMM)Hmgu>/Abcb11<+>
- Bach2 (BTB and CNC homology, basic leucine zipper transcription factor 2): Bach2<tm1b(EUCOMM)Wtsi>/Bach2<tm1b(EUCOMM)Wtsi>
- Col11a2 (collagen, type XI, alpha 2): Col11a2<tm1b(KOMP)Wtsi>/Col11a2<+>
- Cp (ceruloplasmin): Cp<tm1Samd>/Cp<tm1Samd> PMID:12151537
- Cyp7a1 (cytochrome P450, family 7, subfamily a, polypeptide 1): Cyp7a1<tm1b(EUCOMM)Wtsi>/Cyp7a1<tm1b(EUCOMM)Wtsi>
- Gast (gastrin): Gast<tm1Lcs>/Gast<tm1Lcs> PMID:18755804
- Mettl23 (methyltransferase like 23): Mettl23<em1(IMPC)Hmgu>/Mettl23<em1(IMPC)Hmgu>
- Msh5 (mutS homolog 5): Msh5<tm1b(EUCOMM)Wtsi>/Msh5<tm1b(EUCOMM)Wtsi>
- Pepd (peptidase D): Pepd<tm1b(KOMP)Wtsi>/Pepd<tm1b(KOMP)Wtsi>
- Plekhf2 (pleckstrin homology and FYVE domain containing 2): Plekhf2<em1(IMPC)Wtsi>/Plekhf2<em1(IMPC)Wtsi>
- Slc40a1 (solute carrier family 40 (iron-regulated transporter), member 1): Slc40a1<ffe>/Slc40a1<+> PMID:17289807
- Tmprss6 (transmembrane serine protease 6): Tmprss6<tm1Dgen>/Tmprss6<tm1Dgen> PMID:23300183; Tmprss6<hem8>/Tmprss6<hem8> PMID:23300183; Tmprss6<hem8>/Tmprss6<tm1Dgen> PMID:23300183

Phenotype: increased circulating unsaturated transferrin level
increase in the concentration of transferrin that is not saturated (bound) with iron; this represents the reserve capacity of transferrin and is often measured by the Unsaturated Iron Binding Capacity (UIBC) test
Identifier: MP:0011896
Synonyms: increased unsaturated iron binding capacity
Parent terms: is a increased circulating transferrin level; is a abnormal circulating unsaturated transferrin level
